Organism: Homo sapiens
Source: DisGeNET, all sources
Class: Disease or Syndrome

Score below 0.1, mostly text-mined (9):
- CDKN2A (cyclin dependent kinase inhibitor 2A)
- CRHR1 (corticotropin releasing hormone receptor 1)
- KRT17 (keratin 17)
- SLC6A4 (solute carrier family 6 member 4)
- TP53 (tumor protein p53)
- ARHGEF1 (Rho guanine nucleotide exchange factor 1)
- CD276 (CD276 molecule)
- LINC02210-CRHR1 (LINC02210-CRHR1 readthrough)
- H3P10 (H3 histone pseudogene 10)

Disease: Lichen Simplex Chronicus
UMLS: C0149922
